Relations of Homo sapiens SMCR8 in MSigDB transcription factor motif sets, through Pathway Commons

SMCR8 has its expression controlled by ESR1; MAX; MYC; SREBF1; YY1.